Organism: Drosophila melanogaster
Source: Alliance of Genome Resources curated wild-type expression

Genes expressed here (1):
- exex (extra-extra): (pupal stage P6, in situ reporter) PMID:27168166; (pharate adult stage P8, in situ reporter) PMID:27168166; 1 more

Structure: adult persistent motor neuron 12-Ib A2
Motor neuron of the early adult that develops from the larval VL1 motor neuron (MN12-Ib) in abdominal segment 2. During metamorphosis, its target temporary eclosion muscle develops from ventral longitudinal muscle 1, with some remodeling of the neuron. This neuron dies shortly after eclosion (Banerjee et al., 2016).
Identifier: FBbt:00047510
Parent terms: is a adult persistent motor neuron
